Gene list: KEGG_MELANOMA
Species: Homo sapiens
Database: MSigDB 2026.2.Hs, KEGG legacy pathways
Description: Melanoma. Five distinct stages have been proposed in the evolution of melanoma on the basis of histological criteria: common acquired and congenital nevi without dysplastic changes; dysplastic nevi with structural and architectural atypia; radial-growth phase (RGP) melanoma; vertical-growth phase (VGP) melanoma; and metastatic melanoma. Oncogenic NRAS mutations activate both effector pathways Raf-MEK-ERK and PI3K-Akt. The Raf-MEK-ERK pathway may also be activated via mutations in the BRAF gene. The PI3K-Akt pathway may be activated through loss or mutation of the inhibitory tumor suppressor gene PTEN. These mutations arise early during melanoma pathogenesis and are preserved throughout tumor progression. Moreover, melanoma development is strongly associated with inactivation of the p16INK4a/CDK4,6/pRb and p14ARF/HMD2/p53 tumor suppressor pathways. The vertical-growth phase and metastatic melanoma are notable for striking changes in the control of cell adhesion. Recently, amplification of the MITF gene was demonstrated in 10% of primary melanomas and 20% of metastatic melanomas, suggesting that MITF is a melanoma oncogene.
Exact source: hsa05218

Members (71):
AKT1, AKT2, AKT3, ARAF, BAD, BRAF, CCND1, CDH1, CDK4, CDK6, CDKN1A, CDKN2A, E2F1, E2F2, E2F3, EGF, EGFR, FGF1, FGF10, FGF11, FGF12, FGF13, FGF14, FGF16, FGF17,
FGF18, FGF19, FGF2, FGF20, FGF21, FGF22, FGF23, FGF3, FGF4, FGF5, FGF6, FGF7, FGF8, FGF9, FGFR1, HGF, HRAS, IGF1, IGF1R, KRAS, MAP2K1, MAP2K2, MAPK1, MAPK3, MDM2,
MET, MITF, NRAS, PDGFA, PDGFB, PDGFC, PDGFD, PDGFRA, PDGFRB, PIK3CA, PIK3CB, PIK3CD, PIK3CG, PIK3R1, PIK3R2, PIK3R3, PIK3R5, PTEN, RAF1, RB1, TP53
